Organism: Schizosaccharomyces pombe
Source: Gene Ontology annotations
Aspect: biological process
Evidence codes: EXP inferred from experiment; IBA biological aspect of ancestor; IDA direct assay

Genes annotated directly (3):
- byr3 (translational activator, zf-CCHC type zinc finger protein): involved in, IBA
- psk1 (serine/threonine protein kinase S6K family Psk1): involved in, EXP PMID:22976295
- tor2 (TORC1 serine/threonine protein kinase Tor2): involved in, EXP PMID:22976295; EXP PMID:31833215; IDA PMID:34296454

GO term: positive regulation of cytoplasmic translation
Any process that activates or increases the frequency, rate or extent of cytoplasmic translation.
Identifier: GO:2000767
Parent terms: is a positive regulation of translation; is a regulation of cytoplasmic translation
Regulates: positively regulates cytoplasmic translation
